Organism: Rattus norvegicus
Source: Rat Genome Database, Mammalian Phenotype annotations

Genes whose perturbation gives this phenotype (1):
- Kcnj1 (potassium inwardly-rectifying channel, subfamily J, member 1): PMID:23753405

Phenotype: increased circulating sodium level
greater than the normal concentration in the blood of this metallic element, the most plentiful extracellular ion in the body and the principal determinant of extracellular fluid volume
Identifier: MP:0005633
Synonyms: hypernatraemia; hypernatremia
Parent terms: is a abnormal circulating sodium level; is a increased circulating mineral level
